Organism: Mus musculus
Source: miEAA, GO Annotations indirect mature

microRNAs (16):
mmu-miR-136-5p, mmu-miR-15a-5p, mmu-miR-17-5p, mmu-miR-297a-5p, mmu-miR-297b-5p, mmu-miR-297c-5p, mmu-miR-324-3p, mmu-miR-329-3p, mmu-miR-362-3p, mmu-miR-466f-3p, mmu-miR-466i-3p, mmu-miR-466m-3p, mmu-miR-466o-3p, mmu-miR-568, mmu-miR-664-3p, mmu-miR-703

microRNA set: regulation of matrix metallopeptidase secretion (GO:1904464)
